# U2AF complex

Organism: Sus scrofa
Source: Gene Ontology annotations
Aspect: cellular component
Evidence codes: IBA biological aspect of ancestor; IEA electronic annotation

A heterodimeric protein complex consisting of conserved large and small U2AF subunits that contributes to spliceosomal RNA splicing by binding to consensus sequences at the 3' splice site. U2AF is required to stabilize the association of the U2 snRNP with the branch point.

Genes annotated directly (4):
- U2AF1 (U2 small nuclear RNA auxiliary factor 1): part of, IEA; IBA
- U2AF1L4 (U2 small nuclear RNA auxiliary factor 1 like 4): part of, IEA; IBA
- U2AF2 (U2 small nuclear RNA auxiliary factor 2): part of, IBA; IEA
- ZRSR2 (zinc finger CCCH-type, RNA binding motif and serine/arginine rich 2): part of, IEA; IBA

Identifier: GO:0089701
Synonyms: U2 accessory factor; U2AF
Parent terms: is a nuclear protein-containing complex
